# interleukin-2-mediated signaling pathway

Organism: Mus musculus
Source: Gene Ontology annotations
Aspect: biological process
Evidence codes: IBA biological aspect of ancestor; IEA electronic annotation; ISO sequence orthology; ISS sequence or structural similarity

The series of molecular signals initiated by interleukin-2 binding to its receptor on the surface of a cell, and ending with the regulation of a downstream cellular process, e.g. transcription.

Genes annotated directly (8):
- Il2 (interleukin 2): acts upstream of or within, ISO | involved in, IBA; IEA; ISO
- Il2ra (interleukin 2 receptor, alpha chain): acts upstream of or within, ISO | involved in, IBA; IEA; ISO
- Il2rb (interleukin 2 receptor, beta chain): acts upstream of or within, ISO | involved in, ISS; IBA; IEA; ISO
- Il2rg (interleukin 2 receptor, gamma chain): acts upstream of or within, ISO | involved in, IEA; ISO
- Jak1 (Janus kinase 1): acts upstream of or within, ISO | involved in, ISS; ISO
- Jak3 (Janus kinase 3): acts upstream of or within, ISO | involved in, ISO
- Stat3 (signal transducer and activator of transcription 3): involved in, ISO
- Stat5a (signal transducer and activator of transcription 5A): involved in, IEA; ISO

Genes annotated directly: acts upstream of or within, ISO (5):
- Prkaca (protein kinase, cAMP dependent, catalytic, alpha)
- Sectm1b (secreted and transmembrane 1B)
- Sectm1a (secreted and transmembrane 1A)
- Cd7 (CD7 antigen)
- Ifng (interferon gamma)

Identifier: GO:0038110
Synonyms: IL-2-mediated signaling pathway; interleukin-2-mediated signalling pathway
Parent terms: is a cytokine-mediated signaling pathway; part of cellular response to interleukin-2
